Organism: Homo sapiens
Source: Enrichr library BioPlanet 2019
Set type: genes taking part in a curated pathway
Resource: https://tripod.nih.gov/bioplanet/

Genes (603):
AATF, ABCB1, ABI1, ACTR3, ADA, ADORA1, ADORA2B, ADRB2, AHCYL1, AIFM1, AIFM2, AIPL1, ALKBH1, AMACR, ANXA1, AP1B1, APOL3, ARG2, ARHGDIB, ATF3, ATF4, ATM, ATP11B, ATP5F1C, ATP5F1D,
ATP6V1E1, AVEN, BAG1, BAG2, BARD1, BBC3, BCL2, BCL2A1, BCL2L12, BCL3, BIRC2, BIRC3, BIRC5, BLZF1, BMF, BMI1, BNIP2, BNIP3, BNIP3L, BPTF, BRCA1, BRCA2, BTG1, BZW1, C2,
CARD9, CASP1, CASP2, CASP3, CASP4, CASP6, CASP8AP2, CASP9, CCL20, CCL3, CCL4, CCL4L2, CCL5, CCNA2, CCNB1, CCNB2, CCND1, CCND2, CCND3, CCNE1, CCR1, CCR2, CCR5, CCR6, CCR7,
CD2, CD28, CD2BP2, CD38, CD3E, CD3G, CD40LG, CD83, CD86, CDC20, CDC42, CDK2, CDK4, CDK5, CDK7, CDKN1A, CDKN1B, CDKN2A, CDKN2D, CDKN3, CEBPD, CENPF, CEP97, CFLAR, CH25H,
CHCHD2, CHRNA5, CHST11, CLIC5, CLIP1, CLK1, CLU, CNBP, CNIH4, CNOT8, COPS7B, CORT, COX6C, CR2, CRB1, CREBBP, CS, CSF1R, CSF2, CSF2RB, CSF3, CTH, CTSB, CUL1, CXCL10,
CXCL11, CXCL5, CXCL8, CXCL9, CYBB, CYCS, DAD1, DDAH2, DDIT3, DESI2, DHCR24, DNAJA3, DOK1, DPH1, DUSP1, DUSP5, DUSP8, DYNLL1, E2F1, E2F4, ECT2, EDARADD, EEF1E1, EEF2, EGR1,
EGR3, EI24, EIF5A, ELOC, ELP6, ENO1, EPAS1, EPHA1, ERAP1, ERBB2, ERCC2, ETS2, EWSR1, F11R, F2, F2R, FABP4, FAF1, FAIM, FAS, FASLG, FBL, FCER1G, FCGRT, FDPS,
FEM1B, FGFR1, FKBP2, FLNA, FOLH1, FOS, FOSB, FOXO1, FYB1, GABBR2, GADD45B, GAPDH, GART, GATA3, GBP1, GBP3, GCC1, GFUS, GLO1, GNAI1, GNAI2, GNL2, GNRH2, GOLGB1, GPS1,
GRAP, GSTP1, GSTZ1, GTF2IRD1, GTPBP4, GUCY1B1, GYS1, GZMB, H19, H2AC18, H2AC6, HAX1, HCCS, HDAC1, HDAC2, HINT1, HLA-B, HLA-DQB1, HLA-G, HMGB1, HMGN1, HMGN2, HNRNPA1, HOXD3, HRAS,
HSF1, HSP90AA1, HSP90AB1, HSP90B1, HSPA1A, HSPA2, HSPA5, HSPA8, HSPA9, HSPD1, HSPE1, HTATIP2, HTT, HUWE1, IER2, IER3, IFI16, IFITM1, IFITM3, IFNA1, IFNA21, IFNAR1, IFNG, IFRD2, IGFBP5,
IGFBP6, IKBIP, IL10, IL10RB, IL13, IL15, IL15RA, IL17A, IL1A, IL1B, IL1R1, IL1RAP, IL1RAPL1, IL1RN, IL2, IL20RA, IL21R, IL23A, IL27RA, IL2RA, IL4, IL5, IL6, IL7R, IL9,
ILF2, ILF3, ILK, IQGAP2, IRF1, IRF4, IRF7, ISG20L2, ITGAL, ITGB2, ITSN1, JMY, JUN, JUNB, JUND, KCNAB3, KCTD20, KLHL20, KLRC1, KLRC2, KLRC3, KLRD1, KRAS, LAP3, LCK,
LCP1, LEF1, LGALS1, LGALS8, LSP1, LTA, LTB, LTBP4, LTF, LYPLA2, MACROH2A1, MAL, MALT1, MAP2K6, MAP3K12, MAP3K14, MAP3K2, MAP3K8, MAP4K1, MAP4K2, MAP4K4, MAP4K5, MAPK12, MAPK14, MAPK3,
MAPK6, MAPKAPK3, MAPRE1, MAX, MBD1, MBIP, MCL1, MCTS1, MFAP1, MGST2, MIF, MKNK1, MMP2, MMRN1, MOAP1, MR1, MRPL11, MRPL3, MSLN, MSR1, MT3, MTHFR, MX1, MYB, MYBL2,
MYC, NAIP, NAMPT, NDFIP1, NDUFB7, NFATC1, NFKB1, NFKBIA, NFKBIE, NFKBIL1, NFYA, NLRP1, NLRP3, NME1, NME3, NME6, NOP2, NPIPA1, NQO1, NR3C1, NR4A1, NR4A2, NRAS, NUCB1, NUCLEOLIN,
NUDT2, OAZ1, ODC1, OPRM1, ORM1, PALM, PAX8, PCBP4, PCSK7, PCYOX1, PDCD5, PDE3B, PDE7A, PERP, PFDN4, PGAM1, PGGT1B, PGK1, PHB1, PIGF, PIM1, PIM2, PKIA, PKLR, PLA2G4A,
PLA2R1, PLAAT2, PLK2, PLK3, PMAIP1, PNP, PNRC1, POGK, POLR2K, PPA1, PPM1A, PPP2CB, PRDX1, PRDX2, PRDX4, PRODH, PRPF8, PRUNE2, PSG3, PSMA5, PSMA6, PSMB8, PSMB9, PSMD12, PSME1,
PSME2, PSMF1, PSPC1, PSTPIP1, PTEN, PTGES, PTK2B, PTMA, PTPA, PTPN7, PTPRC, PTS, PUM3, PYCARD, RAB14, RAB2A, RAC1, RAC2, RAD23B, RASGRF1, RASGRP1, RASGRP2, RB1, RBM25, RCBTB2,
REL, RELA, RELB, RFC2, RHOC, RHOH, RNF126, RP2, RPL10A, RPL13A, RPL14, RPL23, RPL28, RPL37, RPL41, RPL6, RPL7A, RPS14, RPS20, RPS24, RPS29, RPS3A, RPS4Y1, RRAGA, RSL24D1,
RYK, S100A10, S100A4, S100A6, S100B, SATB1, SCD, SEC61A1, SEC61B, SEMA4D, SERPINB1, SERPINE2, SH3BGRL, SHC1, SHISA5, SHLD2, SHMT1, SIVA1, SLC16A1, SLC20A1, SLC25A5, SLC39A7, SLC3A2, SLC5A3, SMAD1,
SMARCA4, SNRPB, SNRPC, SOAT1, SOD1, SOD2, SON, SPHK1, SPN, SRPRB, SRSF10, SSB, ST14, STAT1, STAT5A, STEAP2, STK17B, STK4, STOM, STRN3, SUSD6, TAB2, TAF1C, TAF9, TAP1,
TAS2R14, TBK1, TBL3, TDP2, TESMIN, TFAM, TFCP2, TFG, TFPI2, TGFB1, TGFB2, TICAM1, TLK2, TLR1, TLR2, TLR3, TLR6, TLR7, TLR8, TMBIM6, TMEM9B, TMX3, TNF, TNFAIP3, TNFAIP8,
TNFRSF10A, TNFRSF10B, TNFRSF18, TNFRSF1A, TNFRSF1B, TNFRSF25, TNFRSF8, TNFRSF9, TONSL, TOP2A, TP53BP2, TRADD, TRAF1, TRAF3, TRAF3IP2, TRAF5, TRAF6, TRAIP, TRAP1, TRAT1, TREX1, TRIAP1, TRIM13, TRIM24, TRIM31,
TSC22D3, TUBB, TUBB2A, TXNDC5, UBE2A, UBE2M, UBE2N, UHRF1, URB2, UTP11, VAPA, VBP1, VDAC1, VEZF1, VIM, VIPR1, VIPR2, WNT10B, XCL1, XRCC6, XRN2, YBX1, YY1, ZBTB18, ZBTB7A,
ZDHHC17, ZMYM2, ZRSR2

Gene set: T cell receptor regulation of apoptosis
